Organism: Drosophila melanogaster
Source: Gene Ontology annotations
Aspect: biological process
Evidence codes: IBA biological aspect of ancestor; IDA direct assay; IEA electronic annotation; IGI genetic interaction; IMP mutant phenotype; ISS sequence or structural similarity

Genes annotated directly (8):
- CG6766 (uncharacterized protein): involved in, IEA; IBA
- Der-2 (Derlin-2): involved in, ISS; IBA
- Edem1 (ER degradation enhancer, mannosidase alpha-like 1): involved in, IGI with ninaE PMID:19805114; IMP PMID:25716426; IBA
- Edem2 (ER degradation enhancer, mannosidase alpha-like 2): involved in, IGI with ninaE PMID:19805114; IMP PMID:25716426; IBA
- Herp: involved in, IGI with ninaE PMID:19805114; IBA
- Ire1 (Inositol-requiring enzyme-1): involved in, IEA
- sip3 (septin interacting protein 3): involved in, IGI with ninaE PMID:19805114
- Xbp1 (X box binding protein-1): involved in, IDA PMID:17170705

Genes annotated directly: involved in, IBA (11):
wfs1, Atf6, CG34430, Der-1, Parp16, Yod1, Hsc70-3, Ero1L, Tmtc4, CG32276, CG30291

Further genes annotated to more specific terms (2):
- crc (cryptocephal)
- PEK (pancreatic eIF-2alpha kinase)

GO term: endoplasmic reticulum unfolded protein response
The series of molecular signals generated as a consequence of the presence of unfolded proteins in the endoplasmic reticulum (ER) or other ER-related stress; results in changes in the regulation of transcription and translation.
Identifier: GO:0030968
Synonyms: ER unfolded protein response; erUPR
Parent terms: is a response to endoplasmic reticulum stress; is a intracellular signal transduction; part of cellular response to unfolded protein
Child terms with annotated genes: IRE1-mediated unfolded protein response (2); PERK-mediated unfolded protein response (2)
